# Acute myeloblastic leukemia with maturation

Organism: Homo sapiens
Source: Enrichr library Rare Diseases AutoRIF Gene Lists
Set type: genes associated with a disease
Resource: https://amp.pharm.mssm.edu/geneshot/

Genes (100):
- TF (transferrin)
- CXCL12 (C-X-C motif chemokine ligand 12)
- IDH2 (isocitrate dehydrogenase (NADP(+)) 2)
- MMUT (methylmalonyl-CoA mutase)
- NOTCH1 (notch receptor 1)
- SCT (secretin)
- TERT (telomerase reverse transcriptase)
- MPL (MPL proto-oncogene, thrombopoietin receptor)
- CASP3 (caspase 3)
- MDM2 (MDM2 proto-oncogene)
- KRAS (KRas proto-oncogene, GTPase)
- MTOR (mechanistic target of rapamycin kinase)
- CCK (cholecystokinin)
- CDKN1A (cyclin dependent kinase inhibitor 1A)
- GATA1 (GATA binding protein 1)
- FGFR1 (fibroblast growth factor receptor 1)
- NRM (nurim)
- HOXA9 (homeobox A9)
- ELN (elastin)
- CD34 (CD34 molecule)
- ASXL1 (ASXL transcriptional regulator 1)
- MCL1 (MCL1 apoptosis regulator, BCL2 family member)
- RARA (retinoic acid receptor alpha)
- BAD (BCL2 associated agonist of cell death)
- CASP8 (caspase 8)
- CD38 (CD38 molecule)
- PTEN (phosphatase and tensin homolog)
- IDH1 (isocitrate dehydrogenase (NADP(+)) 1)
- MECOM (MDS1 and EVI1 complex locus)
- ATM (ATM serine/threonine kinase)
- CEBPA (CCAAT enhancer binding protein alpha)
- MYH11 (myosin heavy chain 11)
- CR2 (complement C3d receptor 2)
- DNMT3A (DNA methyltransferase 3 alpha)
- CRP (C-reactive protein)
- TET2 (tet methylcytosine dioxygenase 2)
- JAK1 (Janus kinase 1)
- ABL1 (ABL proto-oncogene 1, non-receptor tyrosine kinase)
- GAN (gigaxonin)
- CALR (calreticulin)
- HP (haptoglobin)
- EGFR (epidermal growth factor receptor)
- CDKN2A (cyclin dependent kinase inhibitor 2A)
- TNF (tumor necrosis factor)
- KMT2A (lysine methyltransferase 2A)
- GATA2 (GATA binding protein 2)
- ETV6 (ETS variant transcription factor 6)
- TP53 (tumor protein p53)
- KDM1A (lysine demethylase 1A)
- DNMT3B (DNA methyltransferase 3 beta)
- EZH2 (enhancer of zeste 2 polycomb repressive complex 2 subunit)
- CSF3R (colony stimulating factor 3 receptor)
- CD7 (CD7 molecule)
- CR1 (complement C3b/C4b receptor 1 (Knops blood group))
- CD4 (CD4 molecule)
- CBFB (core-binding factor subunit beta)
- U2AF1 (U2 small nuclear RNA auxiliary factor 1)
- CXCR4 (C-X-C motif chemokine receptor 4)
- NPM1 (nucleophosmin 1)
- MYB (MYB proto-oncogene, transcription factor)
- EFS (embryonal Fyn-associated substrate)
- MPO (myeloperoxidase)
- RUNX1T1 (RUNX1 partner transcriptional co-repressor 1)
- CD19 (CD19 molecule)
- CDK4 (cyclin dependent kinase 4)
- CBL (Cbl proto-oncogene)
- KIT (KIT proto-oncogene, receptor tyrosine kinase)
- SRSF2 (serine and arginine rich splicing factor 2)
- CD14 (CD14 molecule)
- BCL2 (BCL2 apoptosis regulator)
- FLT3 (fms related receptor tyrosine kinase 3)
- ABCB1 (ATP binding cassette subfamily B member 1)
- BRD4 (bromodomain containing 4)
- DDX41 (DEAD-box helicase 41)
- CD44 (CD44 molecule (IN blood group))
- NUP98 (nucleoporin 98 and 96 precursor)
- RUNX1 (RUNX family transcription factor 1)
- CD33 (CD33 molecule)
- TLE5 (TLE family member 5, transcriptional modulator)
- PTPN11 (protein tyrosine phosphatase non-receptor type 11)
- REN (renin)
- ERG (ETS transcription factor ERG)
- GALE (UDP-galactose-4-epimerase)
- STAT3 (signal transducer and activator of transcription 3)
- POLE (DNA polymerase epsilon, catalytic subunit)
- MEIS1 (Meis homeobox 1)
- SRC (SRC proto-oncogene, non-receptor tyrosine kinase)
- PML (PML nuclear body scaffold)
- DNMT1 (DNA methyltransferase 1)
- NRAS (NRAS proto-oncogene, GTPase)
- HLA-A (major histocompatibility complex, class I, A)
- SF3B1 (splicing factor 3b subunit 1)
- DOT1L (DOT1 like histone lysine methyltransferase)
- WT1 (WT1 transcription factor)
- IKZF1 (IKAROS family zinc finger 1)
- JAK2 (Janus kinase 2)
- BCR (BCR activator of RhoGEF and GTPase)
- MSC (musculin)
- MYC (MYC proto-oncogene, bHLH transcription factor)
- BAX (BCL2 associated X, apoptosis regulator)
